# cellular response to BMP stimulus

Organism: Homo sapiens
Source: miEAA, miRPathDB GO Biological process mature

microRNAs (18):
hsa-miR-10b-5p, hsa-miR-135a-5p, hsa-miR-135b-5p, hsa-miR-145-5p, hsa-miR-155-5p, hsa-miR-200a-3p, hsa-miR-200b-3p, hsa-miR-200c-3p, hsa-miR-203a-3p, hsa-miR-205-5p, hsa-miR-206, hsa-miR-22-3p, hsa-miR-27a-3p, hsa-miR-34a-3p, hsa-miR-452-5p, hsa-miR-497-5p, hsa-miR-503-5p, hsa-miR-583
